GO term: osmosensory signaling pathway
Species: Caenorhabditis elegans
Database: Gene Ontology annotations
Description: The series of molecular signals initiated in response to osmotic change.
Identifier: GO:0007231
Synonyms: osmolarity sensing; osmolarity sensing signaling pathway; osmolarity sensing signalling pathway; osmosensory signal transduction; osmosensory signalling pathway; signal transduction during osmotic stress
Parent terms: is a intracellular signal transduction; is a cellular response to osmotic stress
Aspect: biological process
Evidence codes: IMP mutant phenotype

Genes annotated directly (1):
- osm-10 (Major sperm protein): involved in, IMP PMID:10066248
